microRNA set: positive regulation of type B pancreatic cell proliferation (GO:1904692)
Species: Rattus norvegicus
Database: miEAA, GO Annotations indirect mature

microRNAs (3):
- rno-miR-1-3p
- rno-miR-206-3p
- rno-miR-320-3p
